Organism: Homo sapiens
Source: ChEA3 tissue library, breast
Content: genes co-expressed with the factor in samples of this tissue

Co-expressed genes (300):
IRX3, FAAH, PIGQ, ROGDI, CAMSAP3, CACFD1, TJP3, EFHD1, LMX1B, TMC4, RUSF1, TMEM125, BCAM, WBP1, CERS4, ABCA3, SPDEF, PLEKHH3, TFAP2A, RAB40C, GAA, PRR36, EPS8L1, NME3, PAK4,
P4HTM, SRMS, SREBF1, TP53I11, REPIN1, PRSS8, HMG20B, CISH, NUMA1, METTL25B, NECTIN2, KDM4B, VWA1, RHOB, THNSL2, SIGIRR, PTOV1, ZNF467, ZBTB7B, IGSF8, PLEKHA6, ZNF213, DDR1, HID1, TSTD1,
CRIP2, ZNF768, TLE5, RGL2, REEP6, NOXA1, IFT140, DNALI1, SYNE4, NPDC1, RHPN1, TCEA3, HPN, RHBDF1, DPP7, PPP1R37, MAGED2, BHLHE40, AZGP1, RHOT2, MARCKSL1, NHSL3, RFNG, WDR24, ZNF205,
SSH3, STARD10, ARVCF, SLC2A4RG, ELMO3, CNKSR1, FAM234A, CREB3L4, B4GALNT4, NECAB3, DTX3, MED25, CASZ1, SLC22A17, IRF2BP1, NR2F6, CRACR2B, ARHGEF16, TNFSF13, DDAH2, SHARPIN, ENKD1, SIX5, CPLX1, LMTK3,
RERG, HSF4, CHDH, TELO2, AMDHD2, ZNF703, AP1G2, ELAPOR1, IL17RC, PPP1R16A, SYNGR1, AKAP8L, LMNTD2, RAB11FIP3, TNRC18, PARP10, RARA, LRRN2, ZG16B, IDUA, LRIG1, PGAP6, LZTS2, TMEM25, FASTK,
SLC49A3, DCXR, BICDL2, AC005077.14, CTBP1, ZNF444, GALNT6, FOXA1, CACNB3, MCRIP2, MAPT, KRTCAP3, TRIM3, FBXW4, CRABP2, USP21, RABEP2, ATP6V0E2, SLC75A1, LMF1, CLCN7, TSPOAP1, ERBB3, LRRC45, SGSM3,
FAAP100, ANAPC2, KDF1, AKR7A3, RAB17, ZNF552, CCDC74B, SCAMP4, GPS1, SMIM22, CELSR1, ZSCAN18, CA12, KIF12, DUS1L, ARFIP2, KIFC2, ATP6AP1, KRT19, TSC2, TMEM259, ZFTRAF1, LTBP3, PYGO2, FBXO46,
AGR3, TMEM254, WFS1, E4F1, SHC2, INPP5J, WDR90, KCNJ11, ARHGEF19, PICK1, NME4, PGAP2, TRPM4, SAMD10, LRCH4, ICA1, KLHDC9, FLOT1, PRSS22, TMEM184A, CCDC106, BBS1, RBBP8NL, PLPP5, DUSP8,
GSDMD, DMPK, CADM4, VAV3, SLC26A1, ARHGAP8, PCED1A, SPINT1, EFS, PAGR1, OBSL1, PWWP2B, CRELD1, SLC39A11, SLC25A29, EVA1B, NUDT16L1, NAT1, MACROD1, SLC38A10, LRRC26, RBCK1, CORO1B, CTXN1, BSPRY,
CSAD, NHERF1, DHX58, IDH2, APBB3, SCAF1, PROM2, RING1, WDR6, SLC33A2, D2HGDH, CITED4, ZER1, RASSF7, SH3GLB2, FCSK, METRN, TNK2, TP53I13, CGN, ARRDC1, GATA3, BRF1, MCCC2, OXLD1,
MYB, GRAMD1A, ZC3H3, SLC52A3, FIZ1, SLC12A7, ARSD, SLC25A10, MGRN1, DRC4, PLXNB1, NFATC4, SELENBP1, HAGHL, LRP3, TBX3, SLC44A4, EME2, EBF4, FAM110A, DEGS2, MBD6, ARHGAP33, GRK2, SAMD1,
SLC67A1, TTC39A, ACAP3, FAM174B, DNAJC4, ZNF865, AC138969.4, WASH7P, GLYR1, TMEM129, RNF31, ENTPD6, GAK, NINJ1, CCDC74A, SYNGR2, STK36, GPAA1, TMEM175, METTL26, C1orf159, NHERF2, DNAL4, RUSC1, FAHD2CP

Transcription factor: IRX5 (iroquois homeobox 5)
